Set: asymptomatic neurosyphilis
Species: Homo sapiens
Database: Harmonizome dataset DISEASES Text-mining Gene-Disease Association Evidence Scores
Description: A tertiary neurosyphilis that results_in mild meningitis. (Human Disease Ontology, DOID_10035)
Set type: disease
Association: gene-disease associations from automated text-mining of biomedical literature
Measurement: association by text-mining

Genes (8):
- EXTL3 (exostosin like glycosyltransferase 3)
- ITPA (inosine triphosphatase)
- CXCL13 (C-X-C motif chemokine ligand 13)
- CD4 (CD4 molecule)
- TRIM37 (tripartite motif containing 37)
- IL17A (interleukin 17A)
- CD79A (CD79a molecule)
- IL4 (interleukin 4)
